SUMOylation by RanBP2 regulates transcriptional repression
Homo sapiens, Enrichr library BioPlanet 2019

Set type: genes taking part in a curated pathway
Resource: https://tripod.nih.gov/bioplanet/

Genes (17):
RAN, SUMO1, PIAS1, NUP214, PIAS2, HDAC9, NUP153, MDM2, RANBP2, HDAC1, XPO1, NUP62, NUP210, RANGAP1, UBE2I, HDAC6, HDAC4
